Organism: Homo sapiens
Source: Enrichr library Virus-Host PPI P-HIPSTer 2020
Set type: human proteins that interact, or are predicted to interact, with a virus or viral protein
Resource: http://phipster.org/

Genes (27):
BRCA1, CSNK2A1, EGFR, ELAVL1, ESR1, EZR, FN1, GRB2, HP, ITGA4, MSN, PFAS, RAD23B, RB1, RBL1, RBL2, SQSTM1, SRC, STAT1, STAT3, SUMO1, SUMO2, TARS1, UBC, UBD,
VARS1, VCAM1

Gene list: Human papillomavirus 98 E7 protein (gene: E7)
